# Taurocholic acid

Organism: Homo sapiens
Source: Harmonizome dataset HMDB Metabolites of Enzymes
Set type: metabolite
Association: protein-metabolite associations by manual literature curation
Measurement: association by literature curation

A bile acid taurine conjugate of cholic acid that usually occurs as the sodium salt of bile in mammals. (Chemical Entities of Biological Interest Ontology, CHEBI_28865)

Genes (24):
- ABCB1 (ATP binding cassette subfamily B member 1)
- ABCB11 (ATP binding cassette subfamily B member 11)
- ABCC1 (ATP binding cassette subfamily C member 1 (ABCC1 blood group))
- ABCC11 (ATP binding cassette subfamily C member 11)
- ABCC2 (ATP binding cassette subfamily C member 2)
- ABCC3 (ATP binding cassette subfamily C member 3)
- ABCC4 (ATP binding cassette subfamily C member 4 (PEL blood group))
- ABCG2 (ATP binding cassette subfamily G member 2 (JR blood group))
- BAAT (bile acid-CoA:amino acid N-acyltransferase)
- CEL (carboxyl ester lipase)
- CYP7A1 (cytochrome P450 family 7 subfamily A member 1)
- FABP6 (fatty acid binding protein 6)
- SLC10A1 (solute carrier family 10 member 1)
- SLC10A2 (solute carrier family 10 member 2)
- SLC16A1 (solute carrier family 16 member 1)
- SLC22A1 (solute carrier family 22 member 1)
- SLC22A6 (solute carrier family 22 member 6)
- SLCO1A2 (solute carrier organic anion transporter family member 1A2)
- SLCO1B1 (solute carrier organic anion transporter family member 1B1)
- SLCO1B3 (solute carrier organic anion transporter family member 1B3)
- SLCO1C1 (solute carrier organic anion transporter family member 1C1)
- SLCO2B1 (solute carrier organic anion transporter family member 2B1)
- SLCO3A1 (solute carrier organic anion transporter family member 3A1)
- SLCO4A1 (solute carrier organic anion transporter family member 4A1)

Link: http://www.hmdb.ca/metabolites/HMDB00036
